Gene list: recurrent fractures
Species: Homo sapiens
Database: Harmonizome dataset HPO Gene-Disease Associations
Description: The repeated occurence of bone fractures (implying an abnormally increased tendency for fracture). (Human Phenotype Ontology, HP_0002757)
Link: http://compbio.charite.de/hpoweb/showterm?id=HP:0002757
Set type: phenotype
Association: gene-phenotype associations by mapping disease genes to disease phenotypes
Measurement: association by data aggregation

Genes (115):
TNFSF11, GORAB, MOGS, ZNF469, TNFRSF11A, OCRL, IDH2, VDR, BSCL2, IDH1, FLRT3, CHD7, FGF17, WNT1, RUNX2, SCARB2, WRAP53, SMS, KISS1R, FBLN5, TCIRG1, ELP1, GBA1, GATA1, LEMD3,
CBS, HS6ST1, STAT3, COL1A1, PDE8B, ANOS1, COL2A1, PYCR1, DUSP6, GNAS, PLOD2, EFEMP2, NOTCH2, FKBP10, FGF23, FEZF1, PHEX, KRAS, CLCN7, SLC34A3, WDR11, SLC29A3, CRTAP, PROKR2, DKK1,
FGFR1, TERT, NHP2, TNFRSF11B, USB1, IFITM5, IL17RD, CAV1, PDE11A, HRAS, SPRY4, SEMA3A, RTEL1, DKC1, SNX10, SOX9, GLE1, WNT3A, CASR, EXT2, EXT1, FGF8, CTNND2, NSMF, PROK2,
FIG4, ALPL, SOX10, TRIP11, FGFR2, COL1A2, MTAP, PRKAR1A, CA2, UROS, PRDM5, CLCN5, ATP7A, FAM111A, CYP27B1, SEMA5A, TERC, PTEN, CTC1, SQSTM1, NFIX, LPIN2, FOS, PPIB, ANO5,
P3H1, FZD4, TACR3, NOP10, LIFR, AGPAT2, EIF2AK3, HESX1, ANTXR2, VIPAS39, LRP5, CYP2R1, CTSK, TINF2, VPS33B
